# phospholipid homeostasis

Organism: Candidozyma auris
Source: Gene Ontology annotations
Aspect: biological process
Evidence codes: IEA electronic annotation

Any process involved in the maintenance of an internal steady state of phospholipid within an organism or cell.

Genes annotated directly (1):
- B9J08_001039: acts upstream of or within, IEA

Identifier: GO:0055091
Parent terms: is a lipid homeostasis
